Organism: Gallus gallus
Source: Gene Ontology annotations
Aspect: molecular function
Evidence codes: IEA electronic annotation; ISS sequence or structural similarity

Genes annotated directly (4):
- NCEH1 (neutral cholesterol ester hydrolase 1): enables, IEA
- MTHFD2 (methylenetetrahydrofolate dehydrogenase (NADP+ dependent) 2, methenyltetrahydrofolate cyclohydrolase): enables, IEA; ISS
- SLC34A2 (solute carrier family 34 member 2): enables, IEA
- G6PC (glucose-6-phosphatase catalytic subunit): enables, IEA

GO term: phosphate ion binding
Binding to a phosphate ion.
Identifier: GO:0042301
Parent terms: is a anion binding
